Organism: Homo sapiens
Source: Enrichr library DepMap WG CRISPR Screens Broad CellLines 2019
Set type: genes whose CRISPR knockout reduces the fitness of a cancer cell line
Resource: https://depmap.org/

Genes (494):
ABHD17A ABT1 ACD ACSL3 ACTG1 ACTR3 ACTR5 ADAT3 ADNP ADSS2 AFDN AKR7A3 AKT2 ALG12 AMBRA1 AMD1 ANKRD17 ANKRD52 ANKS6 APC API5 ARF6 ARHGAP1 ARHGAP29 ARHGEF7
ARID2 ARMC6 ARPC2 ASF1A ASF1B ASH1L ATIC ATP2B4 ATP5F1A ATP6V0D1 ATPAF2 ATXN10 ATXN7L3 B3GNT2 BIRC6 BMPR2 BRD2 BRD7 BRD8 BRPF1 BTAF1 C11orf68 C12orf56 C3orf38 C8orf33
CA5A CAD CARS2 CASC3 CASZ1 CBFB CCDC106 CCDC78 CCDC93 CCNC CCNE1 CCSAP CD2BP2 CDC25B CDK12 CEP152 CEP68 CEPT1 CFAP97D1 CHD8 CHKA CHRND CHTOP CKS1B CLPS
CMAS CNEP1R1 COA6 COG7 COMMD2 COMMD8 COQ5 COX10 COX11 COX19 COX4I1 CPAMD8 CSH2 CSK CSNK2A1 CTBP2 CTC1 CTDNEP1 CTNNA1 CTNND1 CTU1 CYB5B CYB5R4 CYLD CYP4F11
DAXX DCPS DDN DDX28 DDX39B DERL2 DHX38 DIAPH3 DIDO1 DLG5 DMKN DMRTA2 DNAJA1 DNAJC19 DOT1L DPM1 DPPA5 DPY30 E2F3 EAF1 EED EEF1E1 EFR3A EGFR EIF3J
ELF2 ELOF1 ELOVL1 EMC2 EMC6 EML2-AS1 ENSA EPC1 EPC2 EPS8L3 ERBB2 ERBB3 ESPN ESRRA EXOC2 EXT1 EXT2 FAAP20 FABP5 FAM86C1P FBXL18 FBXW11 FDX2 FECH FGFR1OP2
FIBP FIS1 FKBP1A FLCN FOSL1 FOSL2 FOXK1 FPGS FTCD FUBP1 GABPB1 GART GFPT1 GLRX3 GNPNAT1 GOLGA6L6 GOLGA8R GPI GPR61 GTF2F1 GTF3C3 GTSE1 H1-4 H2BC15 H2BC3
HIF1AN HK2 HNRNPA2B1 HS6ST1 HSD11B1L HSPA13 HTT IDH3A ILK INTS12 IPPK ITGA3 ITGA4 ITGB1 JUN KCNA10 KCTD10 KHDRBS1 KIDINS220 KIF15 KIF18B KIF20A KIF20B KIF2C KLF16
KLF5 KLHL7 KMT2A KMT2B KMT2D KNTC1 KPNA6 KRAS KRTAP4-7 LAIR1 LAMTOR1 LCE3A LCN10 LEMD3 LIF LIMS1 LIN52 LIN54 LRCH4 LRP8 LTBP3 LUC7L2 MAD2L1BP MAEA MAP3K7
MAPK1 MAPKAP1 MAPRE1 MARK2 MBNL1 MCRS1 MDC1 MEAF6 MED15 MED16 MED24 MED25 MED27 MED31 MEMO1 MEN1 MGAT1 MIB1 MIMS1 MINDY2 MMACHC MOGS MOK MPHOSPH6 MPI
MRPL23 MRPS2 MRPS28 MSL1 MT2A MTHFD1 MUC20 MYRF MZF1 NAGLU NAMPT NCOA4 NCOA5 NCOR2 NFIB NFKB2 NFKBIB NFKBIZ NFYA NMNAT1 NPIPA5 NPIPB5 NSMCE4A NUP50 NUP58
ODAD1 OGA OR1E2 OR4N2 OR4N4 OSBP OST4 OTX1 PABIR1 PAICS PAK2 PARD3 PARD6B PAX8 PBRM1 PCNT PCNX3 PDCD6IP PDCL PDE12 PDLIM7 PEF1 PEX1 PEX26 PEX6
PFAS PGBD2 PGM3 PHACTR4 PHF23 PIK3CA PIP5K1A PKN2 PMEPA1 PMM2 PNISR POLG POLQ PPCDC PPIP5K2 PPM1F PPP1R12C PPP6R3 PRAMEF5 PRP4K PRPF39 PSAT1 PSMF1 PTGES3 PTTG1
PUM1 PXN RAB10 RAB7A RAC3 RAD1 RANBP3 RBM15 RBM18 RBM27 RBM4 RBPJ RBX1 RELA RFC1 RFK RHEB RHOA RHPN1 RIF1 RMND5A RNASEH2A RNF25 RNF31 RPIA
RPL13A RPUSD3 RRAGA RRAGC RREB1 RSU1 SACK1H SAMD4A SAMD4B SCRT1 SEPHS1 SEPTIN2 SEPTIN9 SERF2 SET SETD1B SFR1 SGPP1 SHOC2 SLBP SLC16A5 SLC1A5 SLC2A1 SLC31A1 SLC35A1
SLC35B2 SLC39A1 SLC3A2 SLC7A1 SLMAP SMARCA5 SMTN SMUG1 SMURF1 SOCS3 SOX17 SOX9 SP2 SP3 SPATA13 SPG21 SPRING1 SPTSSA SREBF1 SSB SSR1 SSR3 STK11 STN1 STRA13
STT3B SUDS3 SYVN1 TADA1 TADA2B TAF12 TAF5L TAF6L TBC1D10A TBL1XR1 TBP TEAD1 TEAD3 TFG THUMPD1 TIGD1 TIPARP TIPRL TM2D2 TM9SF2 TMCO6 TMED10 TMEM127 TMEM208 TMEM240
TMEM41B TMEM82 TNPO1 TOX4 TP53BP2 TRAF2 TRAF3 TRIR TRIT1 TRMT61A TROAP TSC2 TSC22D2 TTC14 TUBA4A TUBD1 TVP23C UAP1 UBA6 UBALD2 UBE2C UBE2G2 UBE2O UBE2S UCHL5
UGCG UGP2 UMPS UPF3A UQCC2 USH1G USP17L5 USP34 UTP6 UXS1 VAC14 VCL VKORC1L1 VPS26A VPS39 VPS4A VPS4B VPS54 WASHC3 WASHC5 WBP1L WDR59 WDR86 WHAMM WRAP53
WWTR1 XPR1 XYLT2 YAP1 YME1L1 YTHDF2 ZC3H10 ZC3H13 ZC3HC1 ZFAND5 ZFP36L1 ZFR ZNF133 ZNF281 ZNF33B ZNF511 ZNF629 ZNF638 ZZZ3

Gene set: SNU-8
